Factor: Myb (Myb oncogene-like)
Species: Drosophila melanogaster
Database: GTRD 18.06
Method: at least one ChIP-seq meta-cluster of the factor in the promoter, -1000 to +100 bp from the transcription start site

Bound genes (2221):
SrpRbeta, P5cr-2, ND-15, FBgn0031821, Adk2, CG6592, dgrn, Pfdn5, dare, Vps16B, cnc, scaRNA:MeU5-G38, CG5131, Fbw5, HemK1, CG4364, CG34345, RFeSP, CG9344, CG5026, alien, CG13901, CG4896, Sec71, Gp150,
Hers, pre-mod(mdg4)-V, crm, Vps53, TTLL4A, dwg, Mrm2, CG8728, Tsp42Eq, FBgn0261353, thoc5, CG3038, Karybeta3, Rme-8, Mad, aurB, CG4854, CG7744, Sas10, Sirt2, CG6621, flfl, FBgn0028974, CG4627, Dph2,
lncRNA:CR33218, CysRS, Adck1, CG7208, CG15484, adp, sds22, HSPBAP1, CG11095, ND-MWFE, Zip71B, l(2)k09913, egg, mir-282, timeout, Hsc70-3, Syx16, CG3253, CG12204, rig, Ilk, CG7943, Ufc1, CG31125, ash2,
asrij, DIP2, Dhpr, CG5510, Lasp, a10, Svil, Hexo2, Phyhd1, Ssadh, Smyd5, CG6966, Keap1, CG17219, CG7997, Mkp, wrd, CG3358, mxc, p23, hay, Aptx, Abl, Gapdh2, Doa,
Pgi, CG11125, Rbf, CSN3, Lztr1, Trap1, cos, CG12299, Larp7, bsf, sle, CG6299, elm, Pgd, PolA2, Rrp5, Itgbn, ncd, SuUR, CG42495, CG6340, csul, MTF-1, asRNA:CR45257, jvl,
RpL6, RpS18, yin, PhKgamma, Mpcp2, CG3609, Smg5, Hsp27, eIF3h, CG4318, CG12851, MED15, CG31388, CG1142, CG15908, Trp1, SdhBL, CG1812, jigr1, r2d2, CG17207, Tsp42Ed, Zfrp8, Srrm1, Su(dx),
Pdk, CG32075, Agps, Csl4, CG3847, PAN3, scra, MED6, pre-mod(mdg4)-P, pic, Dhx15, CG31974, RpL14, DUBAI, tRNA:Asp-GTC-1-4, CG3277, Pc, Trissin, CheA56a, CG7789, bdg, CG16711, Vps36, CG43322, Vml,
CG6695, CG14762, asRNA:CR44155, gro, spirit, CG17625, CenG1A, CG11723, CG32813, l(1)G0320, Tak1, Snx27, RluA-2, Pop2, BubR1, lin, COX7AL2, CG42671, l(2)gd1, Eip75B, AhcyL1, tRNA:His-GTG-1-3, Acadvl, CG18508, c(3)G,
mRpS30, p47, ec, crok, CG6511, Kdm2, CG8306, Diap2, CG8545, Mtap, Uhg1, Pal1, Klp67A, Rpn10, eIF4EHP, Reg-5, Claspin, Ulp1, CG4424, CG6707, CG3918, l(2)37Bb, Nup62, CG7785, Amt,
betaTub56D, Rev1, Alp12, pre-mod(mdg4)-O, Rab23, RpL19, Samtor, U2A, FBgn0022772, Tm1, Sap-r, frc, Asph, Uck, psidin, CG43155, CG4049, Rho1, CG42353, snoRNA:Psi18S-1275, Sod1, bic, PNPase, CG15784, asRNA:CR44892,
Uhg4, ctp, MagR, Lrr47, CG3618, CBP, CG10254, CG17260, CG6983, CG14864, tRNA:Tyr-GTA-1-8, CG4199, Psf3, Iswi, Dpit47, Mccc2, Mps1, CG12182, Nup160, CG31064, sloth2, PTPMT1, Psf2, CG15387, RpL36A,
Pfk, FeCH, inaE, Sar1, CG14860, CG8613, Cks30A, CG3500, Cpr, mh, spn-A, CG6550, tun, Kmn2, BTBD9, CG34308, CG15528, Sesn, Act42A, tRNA:Tyr-GTA-1-7, CG5096, larp, CG43954, CG33170, Nrx-1,
mRpS10, Ras85D, CG12702, Phf7, CG5664, FBgn0035707, Pyroxd1, aPKC, Nacalpha, asRNA:CR45999, Rack1, RPA1, CG45101, RpS21, CG2790, CG16986, lncRNA:CR45660, CAH3, Rab32, ND-51, Fer1HCH, CG7457, PLCXD, Paf-AHalpha, Nedd8,
Mul1, Ns4, CG42404, aralar1, Try29F, Dgat2, CG14990, CG3420, CG7272, Lpin, CG5532, CG1371, CG14650, BBS1, CG8132, bark, Hrs, Phs, nanos, Kah, CG32107, CG42371, Orai, CG9393, CG16952,
Atg16, Ythdf, HmgZ, uzip, nej, wgn, FBgn0038035, tHMG2, ewg, lncRNA:CR44867, MEP-1, MESR6, DCTN4-p62, CG17855, mir-3643, mRpL2, CG12288, RfC4, eIF6, dpr2, asRNA:CR43470, CG10600, CG2991, PIG-T, Trf4-1,
CG42806, CG4476, tgo, Reph, CG43295, CG8927, Pex1, sowah, CG17127, lncRNA:Hsromega, Lrpprc2, CG4069, dgt5, RpL31, Nca, CG12541, CG8892, vas, CG18011, yip2, CG14721, drn, chico, CG6689, lncRNA:CR44895,
Dus4, dpr20, CG12054, CG17746, Ku80, Tg, CG7183, Sec8, Hex-A, Dh31-R, snoRNA:U49:66Da, CG10171, ntc, waw, vls, pasi1, Rbf2, JMJD4, Dlc90F, Or9a, eEF1gamma, CG14414, CG2701, Bsg, CG10602,
Reps, CG6254, Mkrn1, neur, asRNA:CR43425, CG8788, ifc, mRpS16, CG44286, RluA-1, Fkbp14, CG11454, CG14434, Gug, CG7101, VhaPPA1-1, sgll, Der-1, Drp1, Fsn, snoRNA:Me28S-A982a, CG31126, stc, Dys, RpS10b,
TAF1B, aurA, Kank, CG5934, CG8206, PpV, puc, CheB93b, pico, asRNA:CR44512, senju, CG14971, Snap24, CG11309, Actbeta, CG5535, CG1607, Patronin, tRNA:Ala-CGC-1-2, obe, CG32301, Nipsnap, Alg3, Polr1H, CG9471,
CG9030, CG12236, CG5611, tRNA:Thr-AGT-1-4, FBgn0259704, mir-34, yps, CG1648, CG4294, mir-4949, sti, asRNA:CR45108, Btk, asRNA:CR43964, solo, CG31344, CG14968, Rab26, Cbl, FBgn0086031, Hsdl2, Hydr1, CG7029, asRNA:CR46093, CG43062,
fbl, MYPT-75D, Coq6, CG18659, CG9986, Uba5, CG18766, Dus3, Osbp, Hacd2, pen-2, Scsalpha1, regucalcin, CG13175, Tsp42Ee, spas, CycT, CG5913, CG32537, mRpL23, CG1307, CG33995, wapl, RpS25, CG11398,
Rbfox1, Nup37, roq, sick, mrt, CG17129, Tfb1, TBC1D5, CG7668, pre-mod(mdg4)-I, CG13398, deltaCOP, CG18428, mts, Spt, RhoGAP16F, puf, Ire1, CtsF, sofe, CG32022, alc, AdipoR, CG5098, FBgn0260441,
lncRNA:CR44503, CG6788, Tie, Sema1a, mia, Naa80, spin, Sin3A, Rbpn-5, Nup35, COX5A, lncRNA:CR43883, tRNA:Met-CAT-1-2, Obp93a, CG4612, Elp6, kermit, Arpc1, lncRNA:CR44339, cg, RpL22, CG32187, Syngr, CG4230, CG34253,
CG8478, pre-mod(mdg4)-E, sncRNA:157, Regnase-1, Mco4, CkIalpha, CG6294, CG14985, Spt20, P5CDh1, lncRNA:CR46204, Ts, Rlb1, tant, smo, CG2765, CG13185, plx, Mlc-c, Tcs5, Pif1, RpS28b, CG7632, CG14795, Ndc1,
CG3662, Agpat1, CG15386, amon, CG43736, epsilonCOP, CG31211, CG11267, hebe, Hnf4, mir-305, Tusp, SREBP, CG7231, FBgn0038421, pigeon, trx, CG34001, AIF, pds5, lncRNA:CR44662, Mtl, CG9727, Ge-1, CG14657,
CG32436, Oseg1, Rtel1, EMRE, nemy, CG33672, Yod1, CG3902, zpg, Mapmodulin, fs(1)h, hppy, CG10628, Mov10, FBgn0265434, CG1998, CG42526, IntS10, Rpn3, ben, Ns2, lncRNA:CR44556, CG7881, lds, Flacc,
CrebB, FBgn0267912, Stt3A, snoRNA:Me28S-A774a, hiw, lncRNA:CR30055, Acf, Patj, CG1172, TfIIS, Tapdelta, mir-4977, Cyp40, CG17574, Wdr62, Invadolysin, CG31174, CG18622, CG15465, Vps28, lncRNA:CR45433, bel, Atg8a, CG7115, pod1,
CG13177, lncRNA:CR44440, Dis3, CG5068, Snx3, Spn88Eb, CG33964, CG13994, rb, rush, snRNP-U1-70K, c12.1, CR44839, RpS23, ZnT63C, snoRNA:Psi28S-3342, SkpA, Sema2a, CG1354, Cdk2, Myb, CG12617, Vha55, bves, CG32815,
Hrb27C, CG9933, FBgn0259705, lncRNA:CR43686, scaRNA:MeU5-C46, ZnT77C, Exd2, CG5114, strat, Hsp26, toc, CG32856, Gmppa, Ptp10D, Lmpt, CG11170, kkv, Akr1B, CG43658, Efr, Pep, CG32536, CG15025, CG42524, CG8281,
FBgn0026370, SecS, FBgn0259234, Ote, cmet, CG1640, atl, CG33017, Son, bora, CG30379, CG4282, CG15213, sktl, CG4853, CG5174, Atpalpha, dob, Afg3l2, tef, CG42788, CG11007, Lrrk, Naa40, tok,
lncRNA:CR44103, Axs, Tsp42Ea, CG15445, Ice2, Bap60, ASPP, Pdrg1, CG32137, snoRNA:Me28S-G3255a, Hmt4-20, CG17065, PAN2, CG5504, magu, CG6195, pre-mod(mdg4)-AD, lncRNA:flam, Sec24AB, G9a, AMPdeam, Pka-R2, fws, ND-B18, Sfp26Ad,
RpS7, Art8, CG17294, RpL30, Mtmr6, Mkk4, CG9902, l(3)psg2, eIF3k, CG33695, dmpd, CG3281, Gga, CG11779, CG6180, ninaB, betaTub97EF, rept, CG4598, Boot, bbx, Hpf1, SdhB, CG31223, sbm,
CG5569, Prosbeta1, CG9410, CG34408, Gr97a, asRNA:CR43467, hdm, mRpS23, CG31549, CG2924, Eb1, CG15891, Rint1, CngA, CG2017, NSD, crp, CG17271, RhoGAP100F, Pde9, CG7601, Vamp7, Myo61F, gdl-ORF39, pths,
CG8243, CG1622, CG11436, CG8520, CG5653, RpL41, baz, Uba3, Nuak, squ, Tbc1d8-9, FBgn0015393, CG2931, CG17568, mtsh, x16, CG4872, Lipt2, CG7130, CycA, sls, tutl, spi, elav, form3,
Leash, CG10274, Tep3, FBgn0261381, NK7.1, CG8079, CG18170, tej, eIF4E1, CG12121, snoRNA:Psi28S-2444, krimp, Top2, Asator, svr, CG11906, CG3386, FBgn0036125, Arglu1, CG2186, NUCB1, CG31493, CG3437, eff, Calr,
Acat1, Hph, RtcB, CG5281, Hrb87F, Enoph, fkh, lncRNA:CR46243, nrv2, cue, Rheb, g, lncRNA:CR44127, Bet5, CG3815, CG1902, Sulf1, CG9154, CG3520, MetRS-m, Syx4, ND-B14.5B, inc, myd, snoRNA:Me28S-G980,
CG30010, slgA, Bet3, CG1275, cpa, MICAL-like, snoRNA:Me28S-G2173, InR, CG10413, CG16935, rg, vito, mRpL12, Pop5, mRpL9, Z600, Syx18, Grip163, Khc, CG31145, lncRNA:CR44966, CG13887, phtf, CG10165, mir-4981,
mge, Pi3K68D, CG4497, porin, mim, CG15096, CG8036, Lap1, CG1571, Idh3b, Tbca, ATPsynF, ckn, CG4586, eIF3b, pit, Nuf2, CG42238, bun, CG3009, Unr, asRNA:CR46070, Cpes, Jon65Ai, Ctr1B,
CG1677, CG10038, PlexB, spri, nudE, CG12065, CG2246, Dab, CG7987, lncRNA:CR43130, asRNA:CR44962, Glyat, Mat1, tko, CAP, RpS15, sea, pre-mod(mdg4)-X, FBgn0266526, ph-p, snoRNA:U49:66Db, Vps37B, cpo, Gprk2, Ac13E,
hyd, Syx6, CG8765, RpL11, esc, CG13531, mRpS34, Rtca, Fer2LCH, CG5254, RpS29, Sil1, Lac, asRNA:CR45008, glu, Lipt1, CG45065, CG33679, Orc5, UQCR-C2, Megf8, Gbs-70E, Liprin-beta, CG13032, Acsl,
lute, Kap-alpha3, Spps, shep, Mccc1, Jwa, ftz-f1, CG5742, RasGAP1, Elys, snoRNA:Me28S-A1322, CG13344, lncRNA:CR45168, TfIIA-S, pre-mod(mdg4)-B, Cortactin, lncRNA:CR43301, Ptpmeg2, CG7379, Cubn2, sta, CG6465, E2f1, MED25, lectin-22C,
lqfR, Map205, chn, CG33791, tRNA:Trp-CCA-2-2, zetaCOP, CG12379, CG9674, lncRNA:CR46257, Ero1L, CG13949, gammaTub37C, FBgn0265191, tws, CG6923, CG5335, borr, Ack-like, Orc4, lncRNA:CR43363, CG32982, CG8188, mRpL21, pre-mod(mdg4)-G, AsnS,
kra, dachs, CHOp24, asRNA:CR43481, CG10510, SerRS, CG8249, CDase, CG1360, ida, PolI, CG3719, FoxK, CG3448, CYLD, Mybbp1A, CG5273, PIG-X, sip2, CG10445, endos, ttv, Tob, CG30096, RpL36,
CG11178, Anp, THADA, CG7950, CG12643, MED22, CG5674, BthD, mrj, Srg3, Chro, Or67b, numb, Pde6, CG8064, Egfr, Pink1, Oseg6, CG12081, lncRNA:CR43144, gny, Orc2, CG2887, RpS16, CG30289,
Gtpx, CG10898, wdb, Trmt112, tou, CHMP2B, CG13896, Rbm13, CG30122, RpL26, Ubc4, Ubc6, bcd, BOD1, CG31776, l(3)mbt, bs, CG6833, Mnat9, CG17982, ksh, Polr2F, PPP4R2r, ATPsynC, RpS4,
CG3777, FBgn0033465, lncRNA:CR46102, CG4822, CG4496, CG13609, ND-B17, CG15117, Rtnl1, asRNA:CR45928, RpS5a, pre-mod(mdg4)-AA, CG10026, CG5819, Plzf, mTTF, pre-mod(mdg4)-N, TpnC73F, Tina-1, CG43886, RpL37A, TSG101, CG5704, CG10713, CG31957,
CG30338, Pits, Tsp42El, Desat1, RhoGAP19D, CG42535, lncRNA:CR44294, Snx1, chif, FBgn0265180, CG9467, Epg5, CG5498, Acyp2, CG9641, Coprox, Strip, CG11110, TfIIEalpha, cana, CG15706, CG12056, ro, CG7737, CG8320,
Kebab, Naus, Jupiter, Art3, Tbc1d15-17, Khc-73, tinc, Cad87A, CG44000, Su(var)3-3, Rpt1, WASp, Taf9, Vha100-2, bol, chb, Tbce, 5PtaseI, CG3588, CG31789, CG31637, Tsp3A, rdx, FBgn0028336, SLIRP2,
ITP, TfIIEbeta, CG5065, CG1635, FBgn0027885, mthl5, Tbcd, CG9577, ChLD3, hfp, CG8195, snoRNA:Me28S-A2113, Gyf, CG6073, Spc105R, CG9743, Not1, Ufl1, CG13917, CG13921, Drsl6, Ercc1, scramb1, RpS20, Buffy,
dup, CG10581, CG3594, aru, mTor, mir-4910, betaNACtes5, Sos, pbl, goe, CG15824, Lk6, NHP2, AP-2alpha, Best1, Lsd-1, Bx, pre-mod(mdg4)-L, fs(1)N, CG7600, gish, slpr, CSN5, CG16888, CG8526,
IntS11, N, Nt5c, CG32115, loco, CG14966, lncRNA:CR45321, kibra, CG31650, CG17145, NKAIN, 128up, CG18549, CG13192, CG34140, CG31431, papi, POSH, Fam92, bai, dre4, CG4452, CG11583, Nsf2, asRNA:CR44989,
CG13850, Spc25, CG33203, CG3225, drpr, Dh44, Sfp24F, RpLP0, RabGGTa, Mbs, polo, CG33177, ref(2)P, MFS10, Hecw, Mau2, Nct, lncRNA:CR45298, CG13392, CG11456, CG34290, CG7878, CG16787, ND-B8, CG12929,
pre-mod(mdg4)-H, lncRNA:CR45215, fray, pAbp, pre-mod(mdg4)-AE, Wdr24, HnRNP-K, Akap200, lncRNA:CR31840, udt, prage, Agpat4, mRpL50, CG5555, CG32176, Ndf, CG11617, CG17896, gukh, CG6685, ATPsynB, rgn, lncRNA:CR46085, FBgn0050497, CDK2AP1,
HUWE1, vap, Prp16, Dronc, tRNA:Gln-TTG-2-1, lncRNA:CR45670, T48, lncRNA:CR45277, snoRNA:Me28S-A774b, CG13692, CG3552, CG42232, Diap1, Alg1, CG3308, Ndc80, Coq2, CG8837, Ack, CG13014, Utx, shg, stil, RpS15Aa, SsRbeta,
santa-maria, Acsf2, Pi3K92E, thoc6, CG14693, promL, snoRNA:Psi28S-2949, lncRNA:CR43399, CG2993, Usp15-31, CG3663, Remo, wac, cu, lncRNA:CR44222, CG12104, CG7430, asRNA:CR43730, Ykt6, SMC1, Dap160, CG42837, CG6928, Brf, MED4,
CkIIbeta, CG17078, snz, wake, AQP, Elp5, GstE13, Argk2, Hsp68, cort, CG13123, ND-B22, Mtch, opm, CG2698, Dsp1, CG10132, lncRNA:CR43126, stai, Ten-a, CG42813, Syn2, pre-mod(mdg4)-J, how, Dhit,
CG4678, not, flw, CG3638, CG2310, CG11030, CG34126, Bro, Bap170, Fign, Scm, asRNA:CR44019, Rep, CG10747, CG4502, CCT2, TppII, NP15.6, ND-ASHI, lncRNA:CR45668, tos, jar, Wnk, tRNA:Gly-TCC-1-2, asRNA:CR44969,
CG3857, mthl14, Cog1, CG42372, milt, CG31279, Hs6st, CG34313, AIMP1, Unc-115a, CG7988, lncRNA:CR31044, grsm, CG8204, CG10866, CG15120, CG10555, brv3, CG33169, dmrt93B, CHES-1-like, Fancm, CG8611, Prp8, CG14100,
Prx2, RpL32, sina, omd, CG6766, Creld, a6, Alr, Tsp66E, fok, PCNA, Magi, Klp10A, Polr2H, CG31021, unc-5, CG12128, Rh5, eIF2alpha, Prim2, Ehbp1, CG13096, Nt5a, twr, lncRNA:CR45888,
maf-S, Tsp26A, lncRNA:CR44068, Top1, Mlf, Arv1, fwd, Spt-I, tRNA:Ala-CGC-1-3, CG31743, Ino80, CG34203, CG13806, Upf2, CG32767, Su(var)2-10, CG2816, htt, CG7685, CG11247, Ntf-2r, CG6650, Pi4KIIIalpha, Herc4, Hml,
Pex11ab, Diedel, CG13293, osa, Mfe2, CG7966, CG34355, Cyp1, pre-mod(mdg4)-U, prd1, mahj, CG5274, CG1416, nebu, CG10462, Dp, Pp2C1, Rdh1, Mcm7, PIG-L, BEAF-32, CG9515, Sur-8, Vti1a, CG14645,
CG1774, asRNA:CR45305, RpL27, Septin4, Cdc14, Eh, Nf-YB, fab1, MFS16, CG13148, fs(1)Yb, snoRNA:Me28S-G3081a, CG2656, Ziz, Hmbs, cact, Tsp42Er, Pfrx, VhaM9.7-c, unc, CG8950, CG2211, MED30, PTP-ER, Rip11,
lncRNA:CR44206, Adss, AP-1-2beta, CG11980, Apt1, CG11882, SERCA, CG3548, Egm, Nrg, hpo, ca, Tsp39D, RpL23A, ZIPIC, Pglym78, CG12316, caly, asRNA:CR44375, CG6845, FBgn0051713, mRpL1, l(2)k09022, CG8490, C3G,
CG10874, CG42699, mtgo, CG10237, Etfb, tum, FBgn0264751, CG3527, Pfas, beta4GalT7, dor, E(var)3-9, feo, Rfx, Tsp42Eg, Kdm5, RpL17, CG30020, sm, Larp4B, CG10444, Fatp1, CG33774, CG4297, Poc1,
Msp300, Pex19, Dyb, RhoGEF4, CG34033, Ufsp1, Rnf146, TM4SF, CG11353, RpL23, CG7646, nxf4, mir-275, lectin-28C, nudC, px, Rcd4, B52, CG15715, CG9875, CG9776, mars, mir-3645, CG14696, dao,
Spn, SkpB, CG13016, l(3)05822, CG32485, Ctr9, pre-mod(mdg4)-K, Dpm3, CG3776, Adsl, Cep135, LanB1, cyst, CG14561, pkaap, CG13560, CycB, shtd, RpS10a, Pxt, CG45064, CG6729, jub, CG30100, UbcE2H,
CG3104, IntS9, ebi, alpha-Catr, rut, Atg6, CG42324, robo1, gzl, Mvk, CG15930, snoRNA:Psi28S-1232, bwa, conv, rho-4, CG6324, CG10646, Men-b, beta-PheRS, CG30383, dod, CG17646, Fbl6, Tango9, CG13088,
GstT4, sncRNA:641, Sik3, Arl6IP1, Pop1, CG32708, sp3, Vps45, CG4829, pug, Sirt4, Usp12-46, Pym, ND-39, bowl, CG16989, CG11679, Ttc19, NitFhit, tral, Herp, Fkbp59, daed, CG32091, CG7692,
CG4332, Nelf-E, crb, CG34310, org-1, ppk5, CG10947, CG3706, Prosalpha5, Pat1, CG30001, MCPH1, eEF1alpha1, Chchd2, plu, CG7841, mthl9, l(1)G0004, Btnd, PKD, CG10209, CG11444, PGRP-LA, CG7990, eIF2Bbeta,
CG5953, Pka-C1, mu2, CycB3, Miro, nom, CG33523, CG5180, Vps50, Gbeta76C, DPCoAC, CG17249, Gem2, mRpS33, p24-1, Amacr, CG6415, Gs2, CG8389, r-l, P58IPK, stl, Seipin, vih, Rab19,
CG2059, Ccdc85, CR15345, GlcAT-S, MFS18, CG12713, CG5823, eIF2A, glo, CG4565, CG8858, CG1896, GCS2beta, Ocrl, Kr-h2, PIG-F, lncRNA:CR42657, Pgm1, CG13784, NaCP60E, CG8159, Lamtor3, CG8908, CG14341, CG14610,
CG8516, CG15308, CG15747, CG15432, CG1492, GLaz, Mcm2, PDZ-GEF, Snoo, Rpt6, SpdS, Pax, CG6051, CG42340, pre-mod(mdg4)-W, CG11857, CG2930, Tsp96F, DAAM, Kots, CG11964, CG4119, Fas2, Fmr1, CG14671,
FBgn0032361, raskol, CG8675, MED16, CG14683, CG14200, CG6443, CG17221, dsd, X11L, mRpL40, H, Josd, Galk, CG44001, CG1663, RNASEK, sgg, lncRNA:CR43704, mir-966, Ac78C, Psa, Jra, CG6761, mir-995,
Trmt6, CG15814, E23, Neb-cGP, FBgn0259700, mnb, gdl, Secp43, sll, CG43191, AP-1gamma, MAPk-Ak2, Cdc6, snoRNA:Or-aca5, VhaAC39-2, CG7006, CG1764, CG12746, CG7523, RpL24, Ubr1, Set2, Kul, Roc2, CG4360,
HIP-R, rdgBbeta, CG5885, ecd, Act5C, CG3632, OtopLa, mbt, TTLL15, CG4619, ND-B14.5A, Pisd, SMC2, CG11263, UQCR-14, pre-mod(mdg4)-Z, Fit2, Vha68-1, Alg13, TrxT, Ip6k, Top3beta, CG13367, CG12096, RpS30,
CheB42c, Spn27A, pre-mod(mdg4)-T, CG6933, MFS15, ed, mud, OstDelta, Trs31, rumi, lncRNA:CR44810, Sting, RYBP, sloth1, snoRNA:Psi28S-1175a, CG6345, Ube3a, Nup205, CG6724, snRNP-U1-C, Rlip, Sec31, sturkopf, msl-3, cuff,
pre-mod(mdg4)-C, CG32473, Dic1, CG3803, CG13018, Oga, Mppe, Sdb, CG14710, mir-9378, RpS27, Ogdh, Lon, CG5757, Sarm, CG9107, cyp33, CG11885, CG33116, Trpm, snoRNA:Psi18S-1295, CG7506, CG5021, UQCR-Q, Nup188,
Srx, CG6230, Rif1, lncRNA:CR44619, Drak, ghi, CR43142, mio, Spt7, SCaMC, enc, eIF2Bepsilon, CG15892, Vha16-5, Cnb, pre-mod(mdg4)-Y, ERp44, CG8834, Mcr, sub, Zif, YME1L, Nse1, Rgl, CG9004,
Uba1, Moe, mRpS35, Eogt, IntS6, Drsl1, CG4927, CG4198, CG13390, CG5521, CG9084, lncRNA:CR45808, CG2493, tra, siz, pre-mod(mdg4)-AB, zf30C, mlt, ey, CG6583, Sodh2, CG31109, Mec2, moody, FBgn0036999,
heph, Atf3, Ppt2, dl, Dim1, phr, sau, jb, Myd88, lace, egl, fln, c12.2, bug, CG8414, CG1792, WDR79, Dhc36C, Sf3b2, snf, CG34316, su(r), CG3587, HisCl1, Hrd3,
asRNA:CR43257, Mur2B, dhd, AnxB9, Cap-G, CG33947, REPTOR, dUTPase, Ranbp21, Vps60, CG7694, asRNA:CR42254, EDTP, Coq4, IntS8, CG30484, Gclm, asRNA:CR45612, Prtl99C, Capr, CG31195, c11.1, CG2519, Irk3, CG42245,
CG13630, CG12935, Nepl8, tamo, mEFTs, Grp170, jumu, cnir, cora, CIA30, fidipidine, CG4820, CG14312, Acn, TRAM, CG1943, CG9663, CG11975, RpL34b, CG17141, Nf-YA, RfC3, lncRNA:CR45643, CG9801, Fhos,
Ent2, Inx7, Ns3, Socs16D, CG8173, asRNA:CR44850, E(bx), CG12849, ScsbetaA, CG12698, CG2224, mRpL45, Brca2, CG3556, Smyd3, CG15390, jagn, mtSSB, snoRNA:Psi28S-2562, D1, Gyc76C, scaRNA:MeU1b-A234, pelo, Debcl, Oatp30B,
CG18528, CG11788, Arp5, CG34112, FBgn0259195, kst, eag, CG12219, Dph1, eIF3f1, kuk, CG30159, FBgn0037636, lobo, Ugalt, CG17778, HERC2, pigs, CG2852, Alg9, Baldspot, f-cup, Eip63E, Crtc, CG14483,
Rrp42, mib1, CG11658, lncRNA:CR45939, l(3)L1231, Cerk, MED27, Shawn, CG31100, stwl, Pka-R1, par-6, CG7627, Nnf1a, wuho, Pi3K21B, CG4615, MED19, ck, Caf1-55, snoRNA:M, CG2003, CG13501, CG17612, lncRNA:CR43626,
eEF2, Eaf, Fem-1, asRNA:CR45479, Exo70, dnc, asRNA:CR45806, Pez, ced-6, mRpL41, snoRNA:Psi28S-2648, CG12112, CG9147, Lar, Ssl1, Gli, Glo1, CG9921, LysRS, CG6428, CG10508, CG10565, lncRNA:CR42794, anchor, Ric,
mfr, CG9626, CG8034, Toll-7, asRNA:CR45481, rdgC, Prip, CG18661, MCU, PolA1, for, Spn28Db, csw, lncRNA:let7C, Galphai, CG3165, asp, CG13326, Setd3, botv, SppL, Gpdh1, CG9406, CG42637, Sec20,
Rnp4F, Smyd4-4, CG14130, Rpp14a, Tab2, Amph, CG1316, CG6607, step, Jasper, CG10931, Ak6, CG5646, CG15365, Plp, Zip88E, mip40, dah, Cyp6u1, BNIP3, CG42536, CG32264, CG43102, nord, Wee1,
Sxl, SrpRalpha, drk, Cdk7, CG5715, CG33981, Stam, CG30344, htk, CG32832, superdeath, CycE, tRNA:His-GTG-1-2, elgi, mei-P22, CG7707, Nasp, FucT6, shot, FBgn0261014, cm
